Set: NMCG1
Species: Homo sapiens
Database: Harmonizome dataset CCLE Cell Line Gene Expression Profiles
Set type: cell line
Association: gene-cell line associations by differential expression of gene across cell lines
Measurement: gene expression by microarray

High expression (270):
PAK3, C15orf62, CORO2B, PSMD10, ALG13, GTF2F2, PCDHGA11, ABTB3, LRRC17, ADGRL4, AQP4, LHCGR, TXK, PLD5, SBSPON, UBE2A, C7orf57, C1GALT1C1, WDR44, TCEAL1, EXOC6, BCAP29, ATG4A, MARCHF10, EYS,
ANKS1B, TMEM171, STK17A, CENPI, CCDC70, MRPS6, CHM, SOX3, LEMD2, SOD3, PORCN, THSD4, TCEAL3, FLG, LRRC2, CUL4B, TACC1, NDUFA1, KLHL4, TNFSF4, DRP2, ENC1, SYNJ2, HTR1F, TNFRSF10C,
CNIH3, TLR4, TMEM221, MYOF, TCEAL4, SLC5A3, SEMA3A, PTN, LINC01551, EXTL3, DMRT1, KDR, COPS6, SYTL5, SHC4, NTM, FTSJ1, APC, TMEM255A, PAPPA, LINC00052, LINC02915, OSBPL3, GABBR2, APOOL,
TCEAL7, PDE1C, NAPEPLD, ZNF655, RNF128, VGLL2, GRIA3, PTPN12, HOXB3, PCDH17, GFPT2, SNPH, BAG3, SCD5, LHX1, ZNF365, TRHDE, NDP, MEGF10, SH2D1B, THAP10, NHERF2, IL1RAPL1, NGEF, PDLIM4,
STEAP3, TACR1, FRMPD4, FNDC4, WHAMM, GRB10, SRPX2, BCL7B, IL11, TMTC4, SLC22A4, POLK, CSMD2, DDO, TECPR2, URGCP, NRG2, RASSF8, FAM199X, TNFSF18, ERAP2, NR2E1, GPRASP3, ITGA7, CDC50A,
KCNJ2, KLF14, HTR7, C7, FOXD1, NEFL, KCNIP4, DDIT4L, FLOT1, PRSS33, SORCS3, NLGN1, DPY19L1, FRMD5, SLC38A4, EPHX4, RAB9B, MICU3, RAB8B, NRGN, HOXB2, CDH4, NTNG1, PAQR3, ADRA1B,
PTHLH, FOXG1, CERT1, JPH2, NTRK3, HOMER2, KAT14, TMEM178A, SERTM1, COL10A1, MAN2A1, HUS1, SLC4A7, ANLN, HYCC1, MFAP5, GNS, XIAP, TPH1, SNTB2, HOPX, CHCHD3, DRD2, GRIA1, SLC25A43,
CPA6, B3GALNT1, E2F7, SPTLC3, PDP1, EGF, PYGB, IQGAP1, HOXB5, FUCA1, SLC25A18, IL13RA2, MOB3C, GCHFR, LOC728392, TRIP6, DKK3, VAMP5, TSPAN9, EDIL3, TNFRSF12A, CCDC134, CPA4, BST1, CDO1,
HS3ST5, ENTPD4, PGRMC1, VAT1L, PHLDA1, DDX10, CCDC152, LTBP3, EDA2R, KCTD4, DNAI3, CCL2, POU3F2, COA1, HOXB4, ESRG, HPCAL1, TRMT2B, PLA2G7, EFEMP1, FASTK, TCEAL8, PRKAG2, FST, TMEM200A,
GPAT3, RALA, MPP4, DPYSL3, F13A1, STX1A, KCNE1, AK5, CCNA1, MYL1, TMEM255B, TSLP, LRCH2, ELOVL6, POPDC1, MEST, SYTL4, NOG, SYNJ1, COL4A6, NT5DC3, CCL26, SPRYD7, HOXB6, SRI,
MID2, TMEM87B, LPCAT2, THBS1, PTPN9, BCL2L1, FEM1C, RP9, KDSR, SMIM3, STOML1, SCG2, SLC1A1, CA10, CD70, AGTR1, CSRP2, NRXN3, GLRB, ETV1

Low expression (722):
IDI2-AS1, MAGI1-IT1, HSF4, EXD1, TMEM88, MRPL52, IQCF4P, TECTA, TSPAN18, AK8, ABO, FLJ30679, PRPH, GARNL3, TTTY11, SPAG5-AS1, IFNK, MMP15, DDI1, ZDHHC19, CNDP1, CYP3A4, CTAGE11P, XCL1, CDKL5,
JAK3, ZNF781, CHI3L2, PRDM12, APOB, MLXIP, SAP25, KLC4, HGFAC, CRCT1, PMP2, MPL, KCNA4, CEACAM7, TMEM145, IMPG2, ITIH4, LENG9, B3GAT1, P2RY14, CFHR5, ANKFY1, ZNF414, GCGR, SYT7,
WDPCP, ATXN7L2, PROP1, PODN, TOMM70, TSPO2, CLEC3B, GUCA1A, MTPAP, CDH10, GABRA1, MSANTD1, CHAT, C4orf17, RNASE1, DNAH7, LOC100130502, INMT, SOAT2, PRELP, PPBPP2, SAMD11, LHX6, ARHGAP4, CD300LG,
CDHR3, NOX3, TRAV27, KANK3, CCDC57, LOC284661, WAC, EDDM3A, KCND1, LOC440028, CFAP206, PDYN, SPOCK2, POPDC2, SLIRP-OT1, MRNIP, SPACDR, PCDH11Y, OR2K2, ANKS4B, ACOT6, SNAI1, ARHGEF15, SLC46A1, SLC35D3,
SLC39A4, NR4A1, CA1, THAP9, IDI1, TTLL2, SPRR4, LIN28B, ZNF32-AS3, AGBL3, ART1, MTUS2, LRRC3, KCNA7, LY6G6E, GP2, KCNC3, CBLN3, FLACC1, RHCG, REXO1, ADAMTS2, MUC20, ASPNAT, CD5L,
LNP1, LOC100506834, HBB, CPN1, ANKZF1, ZNF540, GRIN2D, NLRP8, F7, DPYS, SLC39A5, KCNJ9, OPRK1, OVGP1, PRPH2, IGLV1-40, MYOM3, FGF6, HAPLN2, ANGPT4, CBLIF, FOXH1, PTPRCAP, ADRA1A, CHD5,
SCARF1, SIGLEC11, PEG3-AS1, CRTC1, UBAC2-AS1, MEF2D, EWSAT1, ZNF594, NPM2, FOXP2, PKLR, BOLL, GJC2, NPBWR2, CAMK2B, CRHR2, DKFZP434A062, HBQ1, SPAG6, SERPINA2, TAS2R4, SREBF1, CNTNAP4, ESYT3, CEP95,
HLA-DQA1, TSACC, LILRA4, TRMT10C, DBH-AS1, LOC145837, CLPB, F9, ZNF124, HAS1, DDX31, RAB3IL1, WNT11, LMOD1, NOD2, TEX38, OR6B1, CETN1, GZMM, IKZF1, RTBDN, ABCA17P, PARP15, SPATA3, PCDH11X,
ZDHHC15, AGRP, ALLC, GRM4, AXIN1, LRRK2, TNFRSF11A, AKR1E2, GAS2, SLC25A47, OR12D3, SEMG1, DENND4C, YME1L1, SPRN, MIR9-1HG, LOC286059, FAAH, ARAP1, SFT2D3, ADAM33, CFAP57, DUSP8, LOC100506469, KLK2,
GAS8-AS1, GRP, HNRNPL, BEST1, TIGIT, CACNA1E, NSUN3, MPHOSPH10, CDK18, OTOF, NRAP, TSPOAP1, ZNF81, GUCA1B, CLUHP3, IL38, DNAI1, VAV1, SLC25A36, HECW1-IT1, C3orf49, LINC00427, PODNL1, FCRL4, TUSC7,
AFMID, LOC100134368, ATP6V1E2, NT5DC4, SAMD15, CALN1, PDE6B, BMF, DTX1, ZBTB7C-AS2, CCNB1IP1, CCDC197, CST6, C2CD4A, RFTN2, SYT9, SIGLEC10, CEACAM21, LRRC61, MYO1F, MAGEA10, ADAM22, LMTK1, LOC100507560, MSMB,
SCGB2A2, PSORS1C3, LOC339166, LOC100506725, H1-5, MARCHF1, SOX6, LOC285692, TSPAN10, NUDT5, CYP2A6, C9orf43, HK3, PRX, SOX30, ACVR2B, GATA1, PMFBP1, PIP5K1B, CYP2B6, GPC3, DNAH1, POLR2A, TGM4, SYCE1L,
LIPF, PCDH19, INHBE, INSL3, HAND1, KIF1A, ANKRD27, BAIAP3, CD3D, WIPF3, YBX2, GHSR, FPR3, CLCA2, GPRIN3, CYP3A43, NSUN4, FOXI1, SPEM1, DOCK8-AS1, IFNG, OCA2, ZNF354A, TAAR2, MEP1A,
LOC100130700, TRIM29, SPIB, SEMA4A, LINC00173, FAM228A, KLF16, LOC100507201, ARHGEF19, TUBA8, RFPL3, DRICH1, CHRNA10, ZDHHC22, TMEM260, IER3, LINC00543, PLA2G6, INSL4, CLEC12A, SEMA3F, GPR35, TMEM18, NEU2, SF3B1,
APOBEC2, NKD2, PRKX, CD160, ST8SIA3, BHLHE22, FLJ32154, SNAP91, LOC145783, LINC02912, KRT40, LOC285000, UBQLNL, SCN2B, GNRHR, MROH6, SOSTDC1, TP63, SWT1, SLC8B1, TLR8, YAF2, SUSD2, SLC17A7, DEUP1,
KLHDC7B, SGSM1, SLC6A13, FAM135B, RDH16, MPV17L, SNAPC4, PKDREJ, CCER1, CCL25, SLC13A2, GALR3, OBSCN, SLC8A3, COQ8B, FAM20A, NPC1L1, ZP2, GAA, LOC339298, MIR17HG, RHO, PRR15L, KCNMB1, LARGE2,
UCN3, KRT33B, MIA2, SLCO4C1, ZBTB11, BRD4, ATG16L2, MAPKAPK5-AS1, SPATA31D1, SRSF5, LENG8, DNAAF1, LOC100507250, ASCL3, ASXL3, DRC12, LOC100652768, HUNK, NTSR2, ICMT-DT, STPG2, GTSF1, PKP1, NFATC4, PLPP7,
GZMH, SUPV3L1, ASGR1, C10orf95, RAB37, YDJC, SYNE4, TRPV3, CNBD2, PPP1R12B, SLC25A48, RAPGEF3, MAGEA4, SMYD1, PRDM11, LHPP, SEPTIN3, RNF183, ZNF408, S100P, HHIPL2, THPO, IL19, CCR4, HYAL4,
NRXN1, PROX1-AS1, RND1, TSSK3, ADRA2C, PGLYRP3, KBTBD12, KAZALD1, TESMIN, KLF13, DNAH3, TLDC2, FBXW4P1, ASPRV1, LRRC36, UMODL1-AS1, HMHB1, CSN2, ERN2, SFRP2, U2AF1L4, CNGA4, C21orf91, CARMIL3, SRCIN1,
LOC389906, LELP1, WDR81, SLC6A7, NOVA2, CCDC42, HRH3, PLA2G10, LOC728743, KCP, NTN1, LOC155060, OR7C2, AACSP1, TSGA13, SFRP1, PDIA2, ITGA2B, FUOM, SLC22A24, CTH, SLC34A3, CCN5, GPR88, PTH1R,
KLF1, LOC285889, ADIPOQ, ZBTB5, ALOX12P2, HELB, LY9, CEBPA, COL3A1, ASB4, DNAJC9-AS1, AQP9, MATN1, AGAP11, CYP2B7P, CAMKV, IGSF9, FFAR2, TLR7, PDE4C, TMEM74, C11orf71, LOC100507530, PNCK, MICAL2,
BNC1, FLJ21369, SYT12, LOC284023, PCDHA2, SIRT5, CYTH1, C2, ABCG8, FGF10, MASP1, GRIA4, LOC284632, TNS4, KCNJ3, MACROD1, TUBD1, OPTC, LOC100505658, POF1B, LY6G6C, REM1, CFAP97D1, CST13P, GFRA4,
OXSM, TMEM63C, ATF6B, CD244, ZNF740, DPH3P1, OR2C3, CYP11B1, CECR3, EXOC3L2, ARHGAP25, MBD2, TFG, SEMA5B, PRDM14, TMEM52B, ACP4, LYRM9, SQLE, SEC61A2, GPT, ZBTB40, EPB41L4B, ADM5, MTHFR,
CPS1-IT1, ANKRD55, MUC3A, ZC3HAV1L, RTN4RL1, KLHDC3, RSPO4, GPR17, WFDC11, GPR45, KDM2A, LOC100507424, DPPA2, JPH3, AMN, TMEM91, COL9A1, CFAP157, CCDC33, THBD, CACNA2D4, RIIAD1, LOC100507283, CFAP46, MEX3A,
PTP4A3, CPB2, PRG3, DCAF12L1, ASB13, NECTIN1, LINC00518, GNRH2, DNAJC27-AS1, EIF3H, CCDC7, TRAT1, CACFD1, THOC6, LOC100131347, STH, PDCD4, SERPINC1, TESPA1, LY86, TMEM187, ANGPTL8, CTC1, ARID4A, GPR183,
ZFP42, KRT4, LINC00479, OLFM3, PECAM1, UBXN10, FAM216B, FLVCR1-DT, GARIN4, SCN10A, PHYHIPL, PTK6, CLDND2, PRKAB2, KRT73, ACSF2, PLCB1, DACH2, ZNF766, ZSCAN5A, INSL5, OLFM2, PRR5, CCDC38, SPRR2C,
LOC100506882, LOC284865, TEX12, RGS13, MCEMP1, SYCE3, LINC00862, MORN3, INO80D, LAMB2P1, UCK2, RMI2, FAM225A, KCNN1, CCDC120, IL10, DRC11, WNT2, GPRC6A, KCNQ1OT1, SNAI3, FAM181A-AS1, PDE3B, WDR49, RDM1,
SLC22A7, NUMA1, NHLRC4, C2orf72, TNFSF11, FLVCR2, LST1, DNAJB13, LOC729296, ARPP21, MYCN, DYNLRB2, NECAB2, STOX1, CD226, GRIN2C, GPA33, ZNF541, RGS11, ABI3, CLVS2, FBXO34, ZNF701, DCAF11, DCDC2,
ETV3, TNXB, PANX3, NPY6RP, ADGRF5, LOC100127974, ATP10A, ZNF467, C12orf76, PCDHA3, PYY2, PDZRN3, ZNF837, PNPLA1, SIGLEC7, TEX13B, LOC100507501, NCF4, ROPN1L, KRTCAP3, MAL, APRG1
